r9 part of nucleus gracilis
Mus musculus (genes given as human orthologs), Harmonizome dataset Allen Brain Atlas Adult Mouse Brain Tissue Gene Expression Profiles

Set type: tissue
Association: gene-tissue associations by differential expression of gene across tissues
Measurement: gene expression by in situ hybridization

High expression (1242):
PLIN2, STX2, PACSIN3, FAAP20, ZNF516, ZNF593, C1orf159, MYDGF, KLHL34, MGAT4A, LFNG, SLC7A11, P4HTM, NPFF, SEL1L, INSRR, CSPP1, PTBP2, HOXA4, PARN, POMGNT2, ACAT1, UBAP2, ZFX, TAGLN2,
AP3S2, CST5, ASAH1, ZBTB4, MAN1B1, AOC2, AP2A1, GFRA3, TBX6, WIF1, KIF3A, LRRC8E, RNF215, PSMD12, MDC1, UQCRFS1, FBXO28, ZC3H12C, AURKAIP1, ZFHX4, SEMA6D, PRDM14, TXN, XKR5, RHCG,
FUT4, USP22, COPS6, ANKRD6, RAB28, RPSA, ZMYM3, IDO1, GAB2, ERAP1, ZMYM4, SMARCAL1, NTRK3, STX16, CHAT, TAFAZZIN, FPGT, UAP1, UBXN7, TXNRD3, ATF6, BMPR1B, FARSB, RPL4, NDUFA8,
HOXA3, MSMO1, MIER3, TXNL4B, MGAM, GIMAP4, PIRT, LRP1B, OAT, ASB2, NPR3, PCSK7, GREM2, TSPAN31, WDR77, IZUMO1R, ZNF750, LIG3, FASN, ARID5B, CACUL1, SRSF2, MRPS33, ATP1B4, YIF1A,
FZD10, NINJ1, CAPNS1, CELSR1, FMN2, NSDHL, TMEM35A, TRPM8, HNRNPC, CERS5, NUP98, SYF2, PSEN1, TNFSF8, PTOV1, ELP3, LNPK, AKR1B1, RBMS3, DRAP1, LCN6, CLINT1, MVK, PTPRS, PIK3R5,
AGTPBP1, IFT46, ZNF91, CAPRIN2, GNS, BPIFB2, PSMB6, SKP2, AP3B1, CPSF2, IL15RA, ZNF25, WT1, HYPK, CFAP36, KLC4, PSMF1, ARL8A, CNTFR, MAPK3, ZNF846, USP29, TM9SF2, C1GALT1C1, BIVM,
TM2D1, GGNBP2, BARX1, ILK, NUDT11, NFKB1, MIP, NAGK, IST1, TBX20, FUNDC1, ARFGEF1, NEURL4, ZNF786, USP33, CLCN1, SEC23A, ZNF773, HOXA2, A4GALT, HEXA, ALDH1A2, URM1, FN1, ZMYND8,
TULP3, BEGAIN, RGS5, RIT2, LAX1, TAF1, OPHN1, TMX2, EBF2, LIMS1, PRDX6, MMAA, ACSL3, KIRREL2, HOXA5, MICOS10, NSUN6, CLASP2, IGFBP3, BMX, MFSD12, CLEC1A, GPER1, MAPK11, KLHL14,
BLTP1, LOC100129361, ATP9B, LEPROT, FGFR3, UCKL1, NMU, DCAF4, EIF3K, CDIPT, SPEN, CLTC, ZNF827, RHBDF1, ETNK2, AFG1L, TASL, NPLOC4, SLC4A2, NDRG2, A2M, UNCX, WDFY2, AGPAT2, TRAPPC5,
CEP68, PTPRA, KCNJ8, DYNLT3, BSDC1, LCN10, ZFTRAF1, NUP210, TRMT112, ABCC8, FBXL2, PNMA8B, EP300, KMT5A, CHRNB1, HIPK4, FAR1, RCN2, PPT1, CDADC1, DTNA, ZNF251, COL8A1, PDE3B, PAPSS2,
USF1, HOXC4, ARL5B, SLC39A12, PTX4, CEP170, PADI1, ZFTA, MRPL43, GATA2, NDUFAF1, KBTBD2, METTL27, POR, NEURL3, SLC5A7, KRT28, NPFFR2, ZC3H6, HDHD3, ACKR3, NUCB1, SLIT2, NOS2, HIF1A,
SLC25A14, TEX11, CYB5R1, LOXL2, ACACA, C1QTNF9B, VAT1, KIF5B, RPL23, KAT8, SUCLG1, MYOT, SLC49A4, TMEM216, IFT54, ADIPOQ, ZNF688, ZDHHC2, RBM14, PCDHGA1, DBI, SPCS2, ANKRD55, SCTR, CATSPER1,
PCDHA7, PQBP1, TMPRSS11F, MLC1, SSB, ATP6V0A2, GALNT15, LCMT2, SAMHD1, LBX1, ENSA, TMEM87B, EXOSC5, CPN2, PROKR2, IFT81, MINAR2, AZIN2, SPG11, MAD1L1, PPP1R14C, HVCN1, MAP2K2, ITGA11, NFATC2IP,
DCUN1D5, LHFPL2, AP2A2, HOXB2, MGRN1, SENP7, HIGD1A, TRADD, DNASE1L1, LRRC63, ALOX5, NUP133, ITGB1, TTLL1, TCEANC2, HOXB4, CHID1, EMD, CNEP1R1, EBF1, PCYOX1L, GPI, DNTT, LARP1, PTGR2,
PNPT1, ABHD8, SCRN1, DNAAF9, FKRP, RLIG1, NDUFA10, LMO2, EMC8, FEM1B, CD3E, PTDSS1, EEF1AKMT1, DSC2, NKAIN3, POGLUT1, PALB2, VPS13C, EIF4EBP3, ASTL, GIPR, COG5, CELF4, CLDND1, EXOG,
TMEM43, LRRC34, AHCTF1, ELF4, CDC14B, BACE1, CORO2A, C10orf88, WIPI2, EIF3D, TYK2, NAT8, ZFYVE27, GDF15, MTRF1L, BAG4, IMMP2L, CDH2, ACSL1, WFDC8, ANKS3, ARF1, C1orf53, SH2D3C, FRMD5,
GPSM3, SLURP1, NIPSNAP1, TBL1X, SLC35D1, ABHD12, SLC25A39, ACIN1, ANKUB1, APC2, TP53BP1, KIF26A, VWA3B, MYRFL, HPS6, VPS37B, MPP1, GFRAL, DYDC2, CST11, SNX19, SLC22A6, CABCOCO1, RMDN1, B3GAT3,
CEACAM1, FAAP100, SLC13A2, ID3, SLC39A11, CEPT1, MYCBP2, CLTB, IHO1, MARCHF5, COMMD8, G6PC3, STON2, GORASP1, ITFG2, PLEKHM1, TXNRD1, HDDC3, CEP20, MAST1, GAB3, CPEB1, ZSCAN26, PAOX, EXOC5,
YWHAG, MED20, PCDH17, KLHDC2, KRT32, TRRAP, LRRC14B, AVL9, MAN2C1, GLT1D1, AP1G1, JADE2, CDON, GNAZ, TSG101, MFSD11, GPR176, ZNF354B, UBE2L3, MCTS1, TFAP2B, CPT1A, YWHAE, OR10C1, PDIA5,
KNL1, ARID1A, BRSK1, CCDC178, TOP2B, KCNJ14, TTC14, REM1, TRAPPC8, AIDA, ADPRHL1, HM13, POU2AF2, F11R, MYO7A, MARCHF1, CD70, OR4D5, TSSC4, SNX3, SCGN, LY6E, OTOL1, FZD4, PDE6D,
FDPS, MDGA1, PGF, LRCH2, ID4, ARF5, INTU, NTRK2, CNGB3, TCFL5, FIMP1, GABRB1, PKD1L2, TMEM107, COL4A3, WNT5B, ATP5MC1, SIGLEC9, OCLN, PRKRA, ITFG1, CACNA2D4, LOC728392, SFXN4, FHIT,
CXCL3, PMM1, APOOL, KLKB1, CALU, ZNF865, F2RL2, ETV3, TAS2R13, HSP90B1, IZUMO1, SLC24A4, FBXL19, SAMD14, CRTAM, MREG, SLC23A3, ARFGEF2, OR51S1, CD81, HSDL1, LIN7C, CCDC102A, SNX32, IFT140,
ATG16L2, C5AR1, C1orf174, ZMYM6, UBFD1, PSMD13, FBXO36, PIK3AP1, CNTN4, SEC61B, MYH7, FOXK2, TBC1D19, SST, RNF20, TXNDC9, ZCCHC12, TOR1AIP2, NYNRIN, ENO1, IL12RB1, ADSS2, IRAK4, CLDN9, NKTR,
KL, ASCC1, EPHB4, TNPO3, TTC27, SPOPL, RDH16, HSF4, TBC1D4, NRF1, PAG1, KLHL22, CUL4B, TAF12, TSHZ2, TSC22D2, CAPZA1, NUDCD1, TIMM8B, G6PD, GNAI3, SMCO1, STAT4, EVX1, ANXA6,
FIGNL1, AGTR2, STIP1, TRPV1, KRT35, RPS26, LGALS4, ZIC3, ITGA2B, TLE5, TULP1, VWF, TBX10, AIFM2, DDIT3, LYZ, TRABD, HOXB5, SNX17, PACRG, GPRIN2, DHX40, TESK1, SUCNR1, HMGN1,
BMP2, MPND, MMUT, RASA1, OR1S1, FADS3, RUNX3, CACNA1B, MGAT2, NRP2, SPATC1L, CHMP3, ZMYND19, CLCN5, CYB561D1, C9orf43, TGIF2LX, EIF5, TROAP, SH2B2, CHCHD4, RPGRIP1L, FKBP15, RBFA, USHBP1,
PIK3C3, MOCS2, PARVA, RAC3, MARCHF7, NOL10, LMX1A, LPAR1, DYNC1I1, LOC101929469, AP3M1, MRPL22, RPGR, SEC24C, NDN, CENPP, METTL18, DENND3, AIF1, DNMBP, LRRIQ4, GCNT2, MCFD2, DDX20, CACNA2D2,
CRMP1, MRPL40, NEK9, GAL, LRP5, SLC1A4, APOE, JKAMP, IFTAP, TRPC7, C18orf32, APOA1, TMPRSS15, TRUB1, APCS, NAA50, DNMT3B, MRAP2, SCAP, ABCC4, CRK, ZNF503, FBXW5, TTC34, CDC42BPB,
QRFPR, ANKRD29, LIG1, CCNK, GPATCH2L, ARID5A, NUP153, PTGER1, SLC18A3, WFIKKN1, AGO2, SLC8B1, STRN3, TCP11L1, FASTKD2, MOV10L1, ATF5, SMPD1, SNX10, PDIA3, ELF3, ISLR, KRT17, VRTN, MISO1,
ABLIM2, C1S, C5orf15, PDSS1, CISD1, H1-2, DDC, PRPF3, RHOA, KLHL25, ARHGEF16, SYT17, FYTTD1, UBE2Z, XIAP, CCL17, TBCD, INMT, LMO4, DEGS1, EPOR, CLDN4, HSPB1, TSC1, USP42,
GABPB2, MFRP, ALX1, ACP1, SGPL1, OR4C45, SMIM23, BCAN, FLI1, RBM19, MARCHF10, C2orf81, MAST4, TSHB, NRSN1, TMX1, RAP1B, TMF1, DSTN, PAX4, SPIN1, MSL1, AKAP3, HOXC9, PRSS38,
IER3IP1, GSAP, ZNF524, ACTR6, ZC3HAV1L, RPN1, PSME2, FXR2, RACK1, PALM3, XIRP1, CCER1, GPBP1L1, NXF1, PREX2, KCNA5, IPO8, RUVBL1, ARFGEF3, EFNA5, SYN3, LRP11, TSKU, TM2D2, VIT,
LSS, LY6G5C, KCNIP4, LRWD1, HDGFL2, BMP5, SMU1, PCDHA4, UXT, SCOC, CCAR1, SLC39A6, CP, CD300LG, GRB14, SLC26A1, SCRG1, SCRIB, KIAA2013, B2M, DNAJC25, GPR19, IFNE, LDHD, PARM1,
DSC3, NANOG, ECH1, UCMA, TPD52L2, SYNE2, PILRA, ATG4B, THOC2, STK17B, EBNA1BP2, WDR20, FLOT2, LAYN, GRIN3B, ZNF48, SREBF2, GEMIN5, NTRK1, SLC13A4, RAN, ZBTB49, EVL, SLC29A4, TSTD2,
TMEM266, ARHGEF10L, GABRR2, ITSN2, FAM234A, LSM10, AMPD2, CYTH3, SNX14, PPIL6, UTP3, FRMD4A, UCN, CXorf66, TCIRG1, SCN9A, BMPR2, NBEA, MARS1, UBXN2A, PPT2, C19orf44, SALL3, WWOX, SHOX2,
CAVIN2, CBLC, IP6K1, ADGRG4, LHX1, ACBD4, ODAPH, PROS1, DAO, BTBD9, CANT1, PRKACB, FHL1, CST7, MYPOP, ADGRE1, RALGPS1, KCP, LTN1, MUC15, DHX29, LRRC19, DRC9, CAMTA1, YTHDC2,
TNS3, RAD50, BSCL2, BHMT2, CDH15, ALKBH2, DBH, FAM170A, CIBAR1, IKZF2, ANXA2, ZNF628, RAG1, SLC25A46, CLDN7, SCML4, HOPX, EFEMP1, SLC4A4, PSMD5, FBN2, SHOC2, UBE2G2, HAUS1, KRABD3,
APEH, TMEM114, DPYSL3, CEP126, BLOC1S1, PGD, ID1, BCAM, UTP14A, TACR3, ABCA9, NLGN2, FKBP10, SLC35D4, MAGEE2, GRB2, DHX36, USF3, CBFB, RDH11, CCDC154, POM121L2, DDX17, RAD17, SPPL2C,
HPRT1, AICDA, FAIM, SPTA1, CIMAP1A, CD80, SYNC, KIT, SAMSN1, GTF2B, ABCC9, MSN, COMMD2, RGN, CDC42EP4, BOC, KCTD5, POLDIP2, EMILIN3, CHMP2A, GDF10, DPYSL5, SYNRG, PHGDH, NAT8B,
TMEM250, RNF168, PGPEP1L, NID1, MTFP1, TRIQK, AURKA, RNF38, ZNF512B, FCGRT, PEX26, CCDC83, ARHGEF19, RANBP17, LRSAM1, BCAP31, COP1, SPRR1A, FAM107B, CTNNBIP1, KCTD20, MRGPRE, SUOX, ADCYAP1, GJA1,
PKD1L1, DRC10, PDCL, DENND4A, STOML2, MCCC1, MPI, PIP4P1, C2orf42, SLC41A3, HDAC2, MTHFD2L, DNAJB7, RCC2, BANF2, AFF1, RS1, HDGFL3, ART5, CLCA4, STX12, CNTRL, CCDC116, GHR, ATP6V1H,
CST3, TRAP1, ADD2, KDELR2, SDHB, SEMA5A, PRPS2, SLC35B1, AGBL1, TST, HTR5A, UTRN, RRAGA, MID1IP1, GAL3ST4, SURF6, TRAPPC3L, MTBP, DDX42, IL6ST, NMRAL1, PARVB, LASP1, COL4A1, GSPT2,
UBA1, NAV1, NAPA, PSMD8, RNF217, ANKRD1, GPR153, GPR139, GALNT12, UCK1, SRCAP, LZTS2, SLC38A12, SLC6A13, SLCO5A1, UPF3A, MARCHF8, FGFR2, MAP6, NUDT18, PIGX, VDR, SLC22A17, SPINT4, INTS11,
PENK, SDR42E1, C2CD2, UTF1, BEST1, TMOD3, KPNA3, POLR1D, RPS16, DISP2, CAPN2, NLRP3, SACK1E, MAP7D3, ANKS1A, CHFR, L3MBTL3, SYNGR3, S100A10, COLGALT1, LOC100507656, RASGRP3, PDE5A, FBXW8, TAS2R7,
TMBIM1, LAMC3, CAB39, RNASE6, ZNF667, VSIG1, LRRIQ1, SZRD1, FADS1, ZBTB42, PRRC2C, MAP9, TEDC2, CDC5L, MFSD1, SARAF, SLC3A2, RSPO3, ABCC2, IHH, GRB10, KDM2A, HIGD1B, MYADM, URGCP,
NENF, CATSPER3, GSTM2, ARTN, TRAF3, DDX49, KIAA1328, SAXO1, WDR6, RPN2, HSD11B1, BRCC3, SMURF2, PCDHA13, VPS72, ATF4, BLTP2, PNP, GRAMD2A, ABCC5, SLC18A1, GNPDA1, ALS2, MBD2, CCL11,
YWHAZ, EHD4, SCG3, CRELD1, POLR2K, TMPRSS11A, METTL26, GJB6, MAP3K12, IFT74, BARHL2, HMX3, ETNPPL, FIBCD1, ITGA10, ANAPC7, PIH1D1, IL6, TRPV2, STC1, CHRNA3, TRAF3IP3, BMF, ATP2C2, UAP1L1,
OR51T1, FECH, CFAP58, AQP4, TRIM14, C4orf17, CIMAP1D, ZMIZ1, P2RY14, PARP12, SKAP1, RAB29, NXPH1, LANCL1, NFATC4, ARHGAP27, SEPHS2, SPRY3, PIGC, CTRL, KAT7, SNRNP35, ATE1, GLOD4, TDRP,
NMUR2, ATOSB, ST8SIA4, ECM2, ZFP1, SLC6A12, KDM6A, RTCB, WSB1, ALOX12B, SLC22A3, ZNF790, CLEC12B, UNC5D, WDHD1, TRAK2, UCHL5, CDA, PM20D2, LRRC27, CDC73, RNF138, TRIM21, ANO6, RASGRF1,
TNS1, TMEM176B, RPS10, PEG3, SLC22A13, MICU3, COX19, FANCA, ACTN2, POLD4, BAIAP3, KCNG3, P2RY1, ADAMTS2, NRAS, OR11H6, IQCF5

Low expression (370):
THOC3 LMBR1 STIM1 NOP16 NABP2 DAP3 TGM4 DNAJC21 TUBG2 MSX2 BROX MARF1 LUC7L MELTF ZNF169 RNF180 TOR1B CDHR5 SCLY MED27 TMEM161B ABRAXAS1 ASPNAT GTF2H1 SPRED1
PLA2G1B LTV1 MEF2D DNAAF5 FAM110A RPS6KA6 PLCH2 ISCA1 DACT2 ABHD16A CTSA CXCL17 MTMR2 WDR26 RHEBL1 GYPC SRRT YIPF5 TM9SF1 RPUSD1 ERCC3 HRAS XXYLT1 IDNK COMMD3
KIAA1191 BORCS7 ERLIN1 MYH4 NLRP6 GAST SACK1G PEX3 CDK12 MLYCD EIF2AK1 ELP2 ZSCAN20 EVI2B PCDHB15 NXT1 PLCL2 SH3BP1 MED13 HHIPL2 POLR2H HGFAC AFG2A FAM167B CCL21
REXO2 GSDMD NOL11 ZNF410 LITAF NUDC POGLUT2 MCPH1 EMC3 PCDH10 MRPS31 C17orf58 LIPK GNL3 ACOXL SLC39A13 N4BP2L2 MRPL51 IPO13 CD86 PSMC3IP KRIT1 C6orf47 COG2 GPS2
TMEM168 DEGS2 RMND1 SS18L2 NUDT2 FEZF2 PAFAH1B2 ZNF692 UPP2 TIPIN DNASE2B IKBIP RBM11 COASY HOOK2 ISG20 MEGF6 DGKK MTX1 DNAJB11 NARF NCKAP5 MMADHC BTBD6 AAMP
JADE1 ACP2 GGT7 ZNF518B MYG1 AREG VPS37A BNIP2 POLE3 DARS2 NANP SPTLC1 SMPD4 ATP1B1 NTMT1 FTSJ1 OXSM APPBP2 EIF4E3 SHROOM1 TEX13A TAS1R3 USP37 GAL3ST1 CNOT10
MUC20 SNRNP70 NUP42 HEATR1 FAM168B ANXA10 MCOLN2 ZNF143 WDR37 C9orf78 MRPL12 AVEN GNB1 CCDC198 CCDC181 UPB1 STRA8 RAB24 KCNK10 SERPINA6 SBNO2 PLEKHF1 GLE1 ZFP28 VTI1B
KBTBD4 AKAP10 RER1 TBC1D10B CTC1 LEMD2 ROCK2 EIF3B MRPL16 RITA1 FEM1A GIPC1 ALG8 CETN2 MTERF4 CTDSPL2 RAD51B FBXO32 SAV1 DHRS11 AZGP1 POLR1G EIF3I LRRK1 RCE1
KIF3B TIMMDC1 ATP2A2 PRPF19 AMBN CYP3A5 VPS37C CORT PRR14L PDZD8 WDR91 TBPL1 WDR5B ILF2 GTF2F2 GRAMD1A CXXC1 RRS1 SIGLECL1 FHIP2B OR2T1 FGB SHARPIN TPT1 KRT13
MED13L XRCC6 CAP1 NDUFAF4 SAR1A GCLC BRI3BP GPR34 VSIG4 CFAP95 ZC3H12A DCAKD CYFIP2 AUP1 CAAP1 LMBRD1 VPS53 TPK1 ISY1-RAB43 POLE2 WASHC3 IGSF3 CR2 PKM TIMM10B
ZNF287 INTS4 ASB12 IDO2 ZGRF1 TOR3A GIT1 DDX18 MPG NXNL1 SASS6 UBTD1 TAB3 ATP6V0D1 TREX1 CDC42EP1 ANXA13 EIF3L SPTAN1 RCSD1 ASIC1 RNFT1 CSNK2B TUBA3E ZAP70
SPP2 ALKBH8 TARS1 DISC1 SMARCE1 ATP6V1D PPM1G CDC42BPA TMEM132A GIN1 PHF14 ACTG1 DYNLRB2 HSD3B7 NOL9 ARHGEF2 TAOK1 B3GAT1 BMP1 BPTF RXRG EPHA5 HNRNPM CRTC1 WDR74
FKBP3 FAM20B SH3GL2 MMP12 C19orf47 UBP1 NDUFB9 SBNO1 AADAT FAF2 PAPOLG NECAP1 CWC27 ZNF473 TERT ZFAND6 ZFP36 SULT1B1 IGF2BP1 INO80 KDM4B CTSE EXTL3 COMT MYF6
CCDC22 UHRF1 TOX3 AEBP2 LYRM2 PUS7 CSNK2A1 PFN2 RBM12 EDF1 BLOC1S3 USP19 GET3 CNOT6L TDRD3 PLA2G2E MBL2 NLE1 CNOT1 USP16 PROZ STAMBP ADAT1 EDARADD LSM14A
ZNF236 ITGAV UBE2H ZNF436 SHMT1 MYO18A ABCE1 LTB4R DENND1C NELFB MCCC2 ZGPAT CHPF2 ISM1 ELFN2 NLRP5 PGM5 TAGAP SLAMF6 TRIR
